# MYBPC2

Organism: Homo sapiens
Source: Harmonizome dataset Pathway Commons Protein-Protein Interactions
Set type: interacting protein
Association: protein-protein associations from low-throughput or high-throughput protein-protein interaction data
Measurement: association by data aggregation

myosin binding protein C, fast type. This gene encodes a member of the myosin-binding protein C family. This family includes the fast-, slow- and cardiac-type isoforms, each of which is a myosin-associated protein found in the cross-bridge-bearing zone (C region) of A bands in striated muscle. The protein encoded by this locus is referred to as the fast-type isoform. Mutations in the related but distinct genes encoding the slow-type and cardiac-type isoforms have been associated with distal arthrogryposis, type 1 and hypertrophic cardiomyopathy, respectively. [provided by RefSeq, Jul 2012] (NCBI Entrez Gene Database, 4606)

Genes (99):
TRPV3, TTN, TULP3, TRPC5, GABARAP, CCT6A, RYR3, RANBP2, MYOM2, ACTN2, HSPA1B, CATSPERB, TRPM6, TRPC4AP, HTR3A, MYBPH, MYH8, FLNB, MAD2L2, CMYA5, TRPV5, CACNA2D3, TRPV1, CATSPERD, MYBPC1,
HTR3B, TRPV2, ORAI1, ITGB5, TRPC1, TRDN, CATSPERG, CLIC2, SDCBP, MSN, FLNC, CACNB2, TRPC7, STIM1, TRPC6, CATSPER4, CACNB3, PCDH12, CACNB1, TRPC4, CATSPER1, CACNA1A, AOC3, MCOLN2, CACNA1E,
DST, ATP2B4, TRPV4, SGCG, CACNG4, HTR3C, TRPA1, ATP2B2, TRPM7, RYR2, TRPM1, FKBP1B, RYR1, HTR3D, MCOLN1, COL12A1, CNGB1, PDE4DIP, CATSPER3, ITPR1, MCOLN3, DYSF, TRPC3, TRPM2, CACNA2D2,
ITPR2, CATSPER2, TRPV6, ATP2B3, TPCN1, TRPM3, ATP2B1, TRPM8, SRI, TRIP11, FSD2, CACNB4, TRIM63, CACNA1B, GAS7, CACNA1D, TPCN2, ITPR3, CACNA1C, CACNG2, NF2, CNGA1, AMOT, P2RX1

Link: http://www.ncbi.nlm.nih.gov/gene/4606
